Organism: Homo sapiens
Source: Harmonizome dataset TargetScan Predicted Nonconserved microRNA Targets
Set type: microRNA
Association: target gene-microRNA associations predicted using nonconserved miRNA seed sequences
Measurement: association by computational motif search

Genes (156):
MEFV, EMCN, FOCAD, RIMBP2, STAU2, EBI3, UCP2, DEDD2, KCNJ15, TNFRSF10D, MGP, SCMH1, DHRS4, NR1I2, ZNF749, IRX4, OGFOD3, RAPGEF3, MED18, ABCA4, FRAT2, KIF16B, ZNF155, PHOSPHO1, ASF1B,
ARHGEF1, SESN2, LSM14A, ARID5A, MOK, STK40, NAV2, CCL25, VMO1, BMP7, PPP2R3B, SHANK1, CIMAP1A, STX1B, RAB36, NUCB1, SLC7A8, NATD1, IGSF9B, STARD10, HIP1R, RAD23A, CIITA, CHD5, HSPG2,
PCYT2, ZFYVE28, MED15, TTLL10, SELENOM, GNB2, SSTR1, RRBP1, ERN1, FIBCD1, CLXN, ADGRA1, CAMSAP1, FUT1, RABAC1, INF2, ODAD3, HMG20B, PRR5, IFFO2, TSSK1B, FOXP4, TMEM120B, IL3RA, AACS,
PPM1H, NUDT16L1, EHD1, FNBP1, SEPTIN6, SURF6, HNF1A, CLEC2L, IER5L, NPAS4, MAGIX, OSBP2, YIPF2, RAVER1, APCDD1L, ZBTB7C, KLF17, WNT7B, TMEM240, CDC25B, MTRNR2L5, CHST13, KLHL30, ACOX1, MMP24,
LHX1, FBXL19, LRP3, STUM, JAKMIP3, PHF21A, RGS6, RAI1, SLC23A2, ATG14, TCF7, PRKRIP1, CDC42EP2, MELTF, KIT, EPHA10, IBA57, LINC02908, AMOTL2, RPP25L, SLC16A2, NF1, KAZN, SLC6A1, PPARGC1A,
NFATC4, EMC8, MEOX1, RAB11FIP4, CDH6, KATNIP, LIF, NKX3-1, FHIP1A, PXDN, NPRL3, ABCC10, C6orf89, RAX2, RBPJL, KIAA0319, CBX7, CDK6, TYW1B, PFDN1, HLX, GPBAR1, EGR4, ATXN7L2, PLAC8,
DOCK6, GSG1, CATSPER1, OS9, IFNLR1, GINS4

Set: hsa-miR-1538
microRNA 1538. microRNAs (miRNAs) are short (20-24 nt) non-coding RNAs that are involved in post-transcriptional regulation of gene expression in multicellular organisms by affecting both the stability and translation of mRNAs. miRNAs are transcribed by RNA polymerase II as part of capped and polyadenylated primary transcripts (pri-miRNAs) that can be either protein-coding or non-coding. The primary transcript is cleaved by the Drosha ribonuclease III enzyme to produce an approximately 70-nt stem-loop precursor miRNA (pre-miRNA), which is further cleaved by the cytoplasmic Dicer ribonuclease to generate the mature miRNA and antisense miRNA star (miRNA*) products. The mature miRNA is incorporated into a RNA-induced silencing complex (RISC), which recognizes target mRNAs through imperfect base pairing with the miRNA and most commonly results in translational inhibition or destabilization of the target mRNA. The RefSeq represents the predicted microRNA stem-loop. [provided by RefSeq, Sep 2009] (NCBI Entrez Gene Database, 100302119)
Link: http://www.targetscan.org/cgi-bin/targetscan/vert_70/targetscan.cgi?mirg=hsa-miR-1538
